GO term: pointed-end actin filament capping
Species: Xenopus laevis
Database: Gene Ontology annotations
Description: The binding of a protein or protein complex to the pointed (or minus) end of an actin filament, thus preventing the addition, exchange or removal of further actin subunits.
Identifier: GO:0051694
Synonyms: minus-end actin filament capping activity; minus-end F-actin capping activity; pointed-end actin capping activity; pointed-end F-actin capping activity
Parent terms: is a actin filament capping
Aspect: biological process
Evidence codes: IEA electronic annotation

Genes annotated directly: acts upstream of or within, IEA (11):
- lmod1.S (leiomodin 1 S homeolog)
- lmod2.L (leiomodin 2 L homeolog)
- lmod2.S (leiomodin 2 S homeolog)
- lmod3.L (leiomodin 3 L homeolog)
- lmod3.S (leiomodin 3 S homeolog)
- tmod1.L (tropomodulin 1 L homeolog)
- tmod2.L (tropomodulin 2 L homeolog)
- tmod3.L (tropomodulin 3 L homeolog)
- tmod3.S (tropomodulin 3 S homeolog)
- tmod4.L (tropomodulin 4 L homeolog)
- tmod4.S (tropomodulin 4 S homeolog)
